PrpR+Cra iModulon
Escherichia coli K-12 MG1655, iModulonDB, dataset precise815

Regulator: RpoN and PrpR and Cra
Category: Carbon Metabolism
Overlap with the known regulon: precision 80%, recall 100%
Method: independent component analysis of an RNA expression compendium
Expression variance explained: 0.29%

Member genes:
- prpB (b0331): 2-methylisocitrate lyase [Carbohydrate transport and metabolism]
- prpC (b0333): 2-methylcitrate synthase [Energy production and conversion]
- prpD (b0334): 2-methylcitrate dehydratase [Function unknown]
- prpE (b0335): propionyl-CoA synthetase [Lipid transport and metabolism]
- ptsI (b2416): PTS enzyme I [Carbohydrate transport and metabolism]
